Organism: Sus scrofa
Source: Gene Ontology annotations
Aspect: molecular function
Evidence codes: IBA biological aspect of ancestor; IEA electronic annotation

Genes annotated directly (1):
- GLCE (glucuronic acid epimerase): enables, IEA; IBA

GO term: heparosan-N-sulfate-glucuronate 5-epimerase activity
Catalysis of the reaction: (heparosan-N-sulfate)(n) = (heparan-N-sulfate)(n). Converts D-glucosyluronate residues to L-iduronate residues.
Identifier: GO:0047464
Synonyms: heparosan-N-sulphate-glucuronate 5-epimerase activity
Parent terms: is a racemase and epimerase activity, acting on carbohydrates and derivatives
